Vespa tropica: curated Gene Ontology annotations
Source: UniProt-GOA
Evidence codes: EXP inferred from experiment

extracellular region (cellular component, GO:0005576)
- P0C1Q7 (Mastoparan-VT): located in, EXP PMID:35056876
- P0DPT0 (Phospholipase A1 VesT1.02): located in, EXP PMID:29605550
- P0DQZ4 (Mastoparan-VT1): located in, EXP PMID:24012601
